GO Biological Process 2018
Organism: Caenorhabditis elegans
Source: WormEnrichr
Each entry lists genes annotated to a Gene Ontology biological process.

## protein localization to pre-autophagosomal structure (GO:0034497)
Genes: atg-9, atg-13, trpp-8, epg-6, atg-18

## heme biosynthetic process (GO:0006783)
Genes: mai-2, mai-1, cox-15, fecl-1, cox-10

## cellular zinc ion homeostasis (GO:0006882)
Genes: zipt-7.2, zipt-15, zipt-16, zipt-17, zipt-7.1, zipt-13

## oxalate transport (GO:0019532)
Genes: sulp-8, sulp-1, sulp-2, sulp-3, sulp-4, sulp-5, sulp-6, sulp-7

## covalent chromatin modification (GO:0016569)
Genes: F26F4.8, sdz-12, spr-3, mep-1, row-1, lin-13, mbd-2

## cytoskeleton-dependent intracellular transport (GO:0030705)
Genes: grdn-1, klp-11, klp-6, zyg-12, dyci-1, unc-116, unc-104

## late endosome to vacuole transport via multivesicular body sorting pathway (GO:0032511)
Genes: Y74C10AL.2, vps-28, vps-22, vps-36, vps-25, C30B5.2

## negative regulation of protein dephosphorylation (GO:0035308)
Genes: ZK945.8, ensa-1, rcan-1, C07H6.2, sut-6

## rRNA base methylation (GO:0070475)
Genes: C27F2.4, nsun-5, mett-10, emg-1, nsun-1, C04H5.1

## regulation of histone methylation (GO:0031060)
Genes: F26F4.8, sdz-12, spr-3, mep-1, ctr-9, row-1, lin-13

## oligosaccharide metabolic process (GO:0009311)
Genes: atgp-1, B0024.3, B0024.15, atgp-2, gana-1

## regulation of Rho protein signal transduction (GO:0035023)
Genes: eps-8, F36F2.1, tag-243, gnrr-4, unc-73

## cellular response to ionizing radiation (GO:0071479)
Genes: cku-70, wrn-1, hpr-9, cku-80, him-6

## fatty acid beta-oxidation using acyl-CoA dehydrogenase (GO:0033539)
Genes: etfa-1, acox-1.5, acox-1.4, acox-1.6, acox-1.1, acox-1.3, acox-1.2, acox-3

## positive regulation of phosphorylation of RNA polymerase II C-terminal domain (GO:1901409)
Genes: cyl-1, cic-1, ccnk-1, cit-1.2, cit-1.1, cyh-1, sig-7

## branched-chain amino acid catabolic process (GO:0009083)
Genes: Y71G12B.10, bckd-1A, bckd-1B, B0250.5, alh-8

## triglyceride biosynthetic process (GO:0019432)
Genes: mboa-2, pck-1, pck-2, pck-3, acl-7, acl-6, lpin-1

## cellular response to glucose starvation (GO:0042149)
Genes: nimk-1, kin-29, rrp-8, aak-1, aak-2

## anion transmembrane transport (GO:0098656)
Genes: srf-3, B0285.6, nac-1, sqv-7, hut-1, nac-3, nac-2

## cellular potassium ion homeostasis (GO:0030007)
Genes: catp-1, catp-3, catp-2, nkb-1, nkb-2, nkb-3, eat-6, catp-4

## posttranslational protein targeting to endoplasmic reticulum membrane (GO:0006620)
Genes: sec-61.B, T24H7.2, sgt-1, asna-1, T14G8.3, sec-61.A

## positive regulation of DNA repair (GO:0045739)
Genes: nlp-22, rps-3, gei-17, nlp-2, eya-1, ulp-1

## phosphatidylinositol-mediated signaling (GO:0048015)
Genes: piki-1, pifk-1A, age-1, pifk-1B, vps-34

## kynurenine metabolic process (GO:0070189)
Genes: kmo-2, afmd-2, kmo-1, afmd-1, kynu-1

## replication fork processing (GO:0031297)
Genes: wrn-1, F35H10.5, smrc-1, him-6, dna-2

## cytoplasmic translational initiation (GO:0002183)
Genes: Y47D3A.21, egl-45, cif-1, C11D2.7, eif-2gamma, eif-2D, drr-2

## positive regulation of pathway-restricted SMAD protein phosphorylation (GO:0010862)
Genes: unc-129, tig-3, tig-2, daf-7, dbl-1

## pyrimidine ribonucleotide biosynthetic process (GO:0009220)
Genes: F40F8.1, umps-1, C29F7.3, R12E2.11, dhod-1

## regulation of cytosolic calcium ion concentration (GO:0051480)
Genes: mca-1, mca-2, ser-5, itr-1, spe-41, trp-1, mca-3, trp-2

## regulation of mitochondrial membrane permeability (GO:0046902)
Genes: R07E3.4, C47E12.2, F25B4.7, ant-1.1, ant-1.3, ant-1.2, ant-1.4

## fatty acid beta-oxidation using acyl-CoA oxidase (GO:0033540)
Genes: acox-1.5, acox-1.4, acox-1.6, acox-1.1, acox-1.3, acox-1.2, acox-3

## ommochrome biosynthetic process (GO:0006727)
Genes: wht-8, wht-7, wht-4, wht-3, wht-6, wht-5, wht-2, wht-1

## mitophagy (GO:0000423)
Genes: atg-13, epg-8, sqst-2, gldi-4, sqst-1, sqst-5, sqst-4, sqst-3

## double-strand break repair via nonhomologous end joining (GO:0006303)
Genes: cku-70, lig-4, pot-2, mrt-1, pola-1, cku-80, him-6

## signal peptide processing (GO:0006465)
Genes: spcs-2, imp-1, spcs-1, imp-2, imp-3, sec-11, spcs-3

## nucleotide-excision repair, DNA incision (GO:0033683)
Genes: xpd-1, nth-1, xpb-1, xpa-1, xpf-1, ercc-1

## sodium ion export from cell (GO:0036376)
Genes: catp-1, catp-3, catp-2, nkb-1, nkb-2, nkb-3, eat-6, catp-4

## adenylate cyclase-activating adrenergic receptor signaling pathway (GO:0071880)
Genes: ser-2, ser-5, tyra-2, C24A8.6, dop-3

## double-strand break repair via break-induced replication (GO:0000727)
Genes: eme-1, evl-18, sld-5, psf-2, cdc-7, mus-81

## regulation of phosphoprotein phosphatase activity (GO:0043666)
Genes: ZK945.8, rcan-1, C07H6.2, szy-2, hsp-90

